microRNA set: GO0007080 mitotic metaphase plate congression
Species: Homo sapiens
Database: miEAA, miRWalk GO mature

microRNAs (26):
hsa-miR-26b-5p, hsa-miR-222-3p, hsa-miR-320a-3p, hsa-miR-16-5p, hsa-miR-210-3p, hsa-let-7b-5p, hsa-miR-215-5p, hsa-miR-18a-3p, hsa-miR-124-3p, hsa-miR-484, hsa-miR-193b-3p, hsa-miR-24-3p, hsa-miR-29c-3p, hsa-miR-183-5p, hsa-miR-92a-3p, hsa-miR-340-5p, hsa-miR-34a-5p, hsa-miR-331-3p, hsa-miR-98-5p, hsa-miR-18b-5p, hsa-miR-132-3p, hsa-miR-18a-5p, hsa-miR-212-3p, hsa-miR-192-5p, hsa-miR-20a-5p,
hsa-miR-374b-5p
